# protein K48-linked ubiquitination

Organism: Canis lupus familiaris
Source: Gene Ontology annotations
Aspect: biological process
Evidence codes: IBA biological aspect of ancestor; IEA electronic annotation

A protein ubiquitination process in which a polymer of ubiquitin, formed by linkages between lysine residues at position 48 of the ubiquitin monomers, is added to a protein. K48-linked ubiquitination targets the substrate protein for degradation.

Genes annotated directly: involved in, IEA (50):
ANAPC10 ANAPC11 ANAPC13 ANAPC16 ANAPC2 ANAPC4 ANAPC5 ANAPC7 ARIH2 BFAR CDC16 CDC26 CUL1 DTX3L DTX4 FBXO45 FBXO7 HUWE1 ITCH KBTBD2 KBTBD6 KLHL3 MARCHF5 MARCHF6 MYCBP2
NEDD4L PRKN RNF34 RNF5 SKP1 SKP2 SPSB3 TOPORS TRIM21 TRIM25 TRIM32 TRIM45 TRIM55 TRIM65 TTC3 UBE2B UBE2E3 UBE2G1 UBE2H UBE2K UBE2T UBE3A UBE3C UBR4 UBR5

Genes annotated directly: involved in, IBA; IEA (8):
- AMFR (autocrine motility factor receptor)
- FBXO38 (F-box protein 38)
- PELI1 (pellino E3 ubiquitin protein ligase 1)
- UBE2D1 (ubiquitin conjugating enzyme E2 D1)
- UBE2D2 (ubiquitin conjugating enzyme E2 D2)
- UBE2E2 (ubiquitin conjugating enzyme E2 E2)
- ZNRF1 (zinc and ring finger 1)
- ZNRF2 (zinc and ring finger 2)

Genes annotated directly: involved in, IBA (6):
- A0A8I3N8B9
- A0A8I3P206
- A0A8I3PFH5
- A0A8I3PP13
- LOC475563 (ubiquitin-conjugating enzyme E2 E1-like)
- UBE2E1 (ubiquitin conjugating enzyme E2 E1)

Identifier: GO:0070936
Synonyms: protein K48-linked polyubiquitination
Parent terms: is a protein polyubiquitination
